TRIM52
Homo sapiens, miEAA, NPInter mature

microRNAs (63):
- hsa-miR-100-3p
- hsa-miR-1193
- hsa-miR-1208
- hsa-miR-1257
- hsa-miR-1266-5p
- hsa-miR-1285-3p
- hsa-miR-129-1-3p
- hsa-miR-1323
- hsa-miR-145-3p
- hsa-miR-16-2-3p
- hsa-miR-183-3p
- hsa-miR-186-3p
- hsa-miR-1914-3p
- hsa-miR-192-3p
- hsa-miR-198
- hsa-miR-200b-3p
- hsa-miR-200c-3p
- hsa-miR-205-3p
- hsa-miR-215-5p
- hsa-miR-302c-3p
- hsa-miR-3123
- hsa-miR-3133
- hsa-miR-3134
- hsa-miR-3143
- hsa-miR-3163
- hsa-miR-3177-3p
- hsa-miR-3190-5p
- hsa-miR-320a-3p
- hsa-miR-320b
- hsa-miR-320c
- hsa-miR-320d
- hsa-miR-323b-3p
- hsa-miR-337-3p
- hsa-miR-373-3p
- hsa-miR-379-3p
- hsa-miR-380-3p
- hsa-miR-411-3p
- hsa-miR-4253
- hsa-miR-4282
- hsa-miR-429
- hsa-miR-4304
- hsa-miR-432-3p
- hsa-miR-452-3p
- hsa-miR-513a-3p
- hsa-miR-543
- hsa-miR-548a-3p
- hsa-miR-548b-3p
- hsa-miR-548c-3p
- hsa-miR-548e-3p
- hsa-miR-548f-3p
- hsa-miR-548g-3p
- hsa-miR-548o-3p
- hsa-miR-551b-3p
- hsa-miR-589-3p
- hsa-miR-590-3p
- hsa-miR-600
- hsa-miR-607
- hsa-miR-612
- hsa-miR-616-3p
- hsa-miR-7-2-3p
- hsa-miR-875-3p
- hsa-miR-877-3p
- hsa-miR-9-3p
